Multiple prenatal fractures
Homo sapiens, Human Phenotype Ontology gene annotations

The presence of bone fractures in the prenatal period that are diagnosed at birth or before.

Identifier: HP:0005855
Synonyms: Congenital bone fractures; Multiple fractures present at birth; Multiple fractures, present at birth; Numerous multiple fractures present at birth; Numerous multiple fractures that are present at birth
Parent terms: is a Increased susceptibility to fractures

Genes with this phenotype in their diseases (19):
- ACTA1 (actin alpha 1, skeletal muscle): Intermediate nemaline myopathy (ORPHA:171433, frequent); Severe congenital nemaline myopathy (ORPHA:171430, frequent)
- ASCC1 (activating signal cointegrator 1 complex subunit 1): spinal muscular atrophy with congenital bone fractures 2 (OMIM:616867, 2/2)
- CCDC134 (coiled-coil domain containing 134): osteogenesis imperfecta, type XXII (OMIM:619795, 1/3)
- COL1A1 (collagen type I alpha 1 chain): osteogenesis imperfecta type 2 (OMIM:166210, 2/2); osteogenesis imperfecta type 3 (OMIM:259420)
- COL1A2 (collagen type I alpha 2 chain): osteogenesis imperfecta type 2 (OMIM:166210, 2/2); osteogenesis imperfecta type 3 (OMIM:259420)
- CRTAP (cartilage associated protein): osteogenesis imperfecta type 7 (OMIM:610682, 4/4)
- EMILIN1 (elastin microfibril interfacer 1): arterial tortuosity-bone fragility syndrome (OMIM:620908, 1/1)
- KLHL40 (kelch like family member 40): Severe congenital nemaline myopathy (ORPHA:171430, frequent)
- KLHL41 (kelch like family member 41): Intermediate nemaline myopathy (ORPHA:171433, frequent); Severe congenital nemaline myopathy (ORPHA:171430, frequent)
- LBR (lamin B receptor): Greenberg dysplasia (OMIM:215140, 1/2)
- LMOD3 (leiomodin 3): Severe congenital nemaline myopathy (ORPHA:171430, frequent)
- MBTPS2 (membrane bound transcription factor peptidase, site 2): osteogenesis imperfecta, type 19 (OMIM:301014, 7/8)
- MESD (mesoderm development LRP chaperone): osteogenesis imperfecta, type 20 (OMIM:618644, 2/5)
- NEB (nebulin): Intermediate nemaline myopathy (ORPHA:171433, frequent); Severe congenital nemaline myopathy (ORPHA:171430, frequent)
- P3H1 (prolyl 3-hydroxylase 1): osteogenesis imperfecta type 8 (OMIM:610915, 5/5)
- PPIB (peptidylprolyl isomerase B): osteogenesis imperfecta type 9 (OMIM:259440, 5/6)
- TAPT1 (transmembrane anterior posterior transformation 1): complex lethal osteochondrodysplasia (OMIM:616897)
- TPM3 (tropomyosin 3): Intermediate nemaline myopathy (ORPHA:171433, frequent)
- TRIP4 (thyroid hormone receptor interactor 4): spinal muscular atrophy with congenital bone fractures 1 (OMIM:616866, 3/4)
